Tenofovir
Homo sapiens, DSigDB

Evidence: ChEMBL activity

Targets (3):
- ABCC1 (ATP binding cassette subfamily C member 1 (ABCC1 blood group))
- ABCC2 (ATP binding cassette subfamily C member 2)
- ABCC3 (ATP binding cassette subfamily C member 3)
